Organism: Saccharomyces cerevisiae S288C
Source: Gene Ontology annotations
Aspect: biological process
Evidence codes: IGI genetic interaction; IMP mutant phenotype; NAS non-traceable author statement

Genes annotated directly (12):
- HRQ1 (ATP-dependent 3'-5' DNA helicase): involved in, IGI with PIF1 PMID:24440721
- HSP82 (Hsp90 family chaperone HSP82): involved in, IMP PMID:21829731
- KRE29 (Smc5-Smc6 complex subunit KRE29): involved in, NAS PMID:27564449
- MMS21 (SUMO ligase MMS21): involved in, NAS PMID:27564449
- NSE1 (Smc5-Smc6 complex subunit NSE1): involved in, NAS PMID:27564449
- NSE3 (Smc5-Smc6 complex subunit NSE3): involved in, NAS PMID:27564449
- NSE4 (Smc5-Smc6 complex subunit NSE4): involved in, NAS PMID:27564449
- NSE5 (Smc5-Smc6 complex subunit NSE5): involved in, NAS PMID:27564449
- RRP6 (exosome nuclease subunit RRP6): involved in, IMP PMID:28160602
- SMC5 (DNA repair ATPase SMC5): involved in, NAS PMID:27564449
- SMC6 (DNA repair protein SMC6): involved in, NAS PMID:27564449
- XRN1 (chromatin-binding exonuclease XRN1): involved in, IMP PMID:28160602

Complexes and other annotated entities (1):
- SMC5-SMC6 SUMO ligase complex: involved in, NAS PMID:27564449

Further genes annotated to more specific terms (11):
CDC13 CDC28 EST1 MTE1 PIF1 PXR1 SBA1 STN1 TBF1 TEN1 TGS1

GO term: regulation of telomere maintenance
Any process that modulates the frequency, rate or extent of a process that affects and monitors the activity of telomeric proteins and the length of telomeric DNA.
Identifier: GO:0032204
Parent terms: is a regulation of chromosome organization; is a regulation of DNA metabolic process
Regulates: regulates telomere maintenance
Child terms with annotated genes: negative regulation of telomere maintenance (6); positive regulation of telomere maintenance (2); regulation of telomere maintenance via telomere lengthening (11)
